Organism: Mus musculus
Source: miEAA, GO Annotations indirect mature

microRNAs (19):
- mmu-miR-466i-5p
- mmu-miR-3089-5p
- mmu-miR-882
- mmu-miR-495-3p
- mmu-miR-181a-5p
- mmu-miR-466k
- mmu-miR-466a-3p
- mmu-miR-3473a
- mmu-miR-185-5p
- mmu-miR-466d-5p
- mmu-miR-30e-5p
- mmu-miR-1192
- mmu-miR-669d-5p
- mmu-miR-466q
- mmu-miR-206-3p
- mmu-miR-466l-5p
- mmu-miR-1a-3p
- mmu-miR-24-3p
- mmu-miR-1195

microRNA set: R-loop processing (GO:0062176)
